Yunis-Varon syndrome
Homo sapiens, Orphanet rare diseases and associated genes

A rare, genetic, multiple congenital malformation syndrome, characterized by cleidocranial dysplasia (wide fontanelles, calvaria dysostosis, absent or hypoplastic clavicles), absent thumbs and halluces, hypoplastic distal and medial phalanges of fingers, pelvic dysplasia with hip dislocations. Dysmorphic features include sparse scalp hair, protruding eyes, low-set ears, anteverted nares, midfacial hypoplasia, tented upper lip, high arched palate, and micrognathia. Brain malformations are frequently associated. From birth, affected individuals tend to be significantly hypotonic and present with global developmental delay, and respiratory, feeding and swallowing difficulties.

Identifier: ORPHA:3472
Parent terms: is a Cleidocranial dysplasia and isolated cranial ossification defect; is a Multiple congenital anomalies/dysmorphic syndrome-intellectual disability; is a Genetic multiple congenital anomalies/dysmorphic syndrome-intellectual disability

Associated genes (2):
- FIG4 (FIG4 phosphoinositide 5-phosphatase): disease-causing germline mutation(s) (loss of function), PMID:23623387
- VAC14 (VAC14 component of PIKFYVE complex): disease-causing germline mutation(s), PMID:28635952
